Disease: X-linked exudative vitreoretinopathy 2
Species: Danio rerio
Database: Alliance of Genome Resources disease annotations
Description: An exudative vitreoretinopathy that has material basis in mutation in NDP on chromosome Xp11.3.
Identifier: DOID:0111413
Synonyms: EVR2; EVRX; familial exudative vitreoretinopathy, 2; familial exudative vitreoretinopathy, X-linked recessive; FEVRX; FEVR, X-Linked
Parent terms: is a exudative vitreoretinopathy; is a X-linked monogenic disease
Evidence codes: IEA electronic annotation

Associated genes (1):
- ndp (norrin cystine knot growth factor NDP): implicated via orthology, IEA based on NDP (Hsa)
